Disease: developmental and epileptic encephalopathy 61
Species: Xenopus laevis
Database: Alliance of Genome Resources disease annotations
Description: A developmental and epileptic encephalopathy that has material basis in homozygous or compound heterozygous mutation in the ADAM22 gene on chromosome 7q21.
Identifier: DOID:0080434
Synonyms: ADAM22-RELATED CONDITION; DEE61; early infantile epileptic encephalopathy 61; EIEE61
Parent terms: is a early infantile epileptic encephalopathy; is a autosomal recessive disease; is a developmental and epileptic encephalopathy
Evidence codes: IEA electronic annotation

Associated genes (2):
- adam22.L (ADAM metallopeptidase domain 22 L homeolog): implicated via orthology, IEA based on ADAM22 (Hsa)
- adam22.S (ADAM metallopeptidase domain 22 S homeolog): implicated via orthology, IEA based on ADAM22 (Hsa)
